Set: SRC-3 complex
Species: Homo sapiens
Database: Harmonizome dataset CORUM Protein Complexes
Link: http://mips.helmholtz-muenchen.de/genre/proj/corum/complexdetails.html?id=2727
Set type: protein complex
Association: protein-protein complex associations from curated complexes
Measurement: association by literature curation

Genes (7):
RO60, IKBKB, CHUK, NCOA3, NCOA2, CREBBP, IKBKG
